nuclear envelope budding (GO:0140591)
Homo sapiens, miEAA, GO Annotations indirect mature

microRNAs (2):
hsa-miR-26b-5p, hsa-miR-335-5p
